Organism: Pseudomonas aeruginosa PAO1
Source: Gene Ontology annotations
Aspect: biological process
Evidence codes: IBA biological aspect of ancestor; IEA electronic annotation; IMP mutant phenotype

Genes annotated directly (3):
- pstS: involved in, IMP PMID:6436026
- PA0688 (alkaline phosphatase L): involved in, IBA
- PA0689 (hypothetical protein): involved in, IBA

Genes annotated directly: involved in, IEA (4):
PA0450, phoB, PA5207, PA4292

Further genes annotated to more specific terms (5):
glpT, PA4822, pstA, pstB, PA5473

GO term: phosphate ion transport
The directed movement of phosphate ions into, out of or within a cell, or between cells, by means of some agent such as a transporter or pore.
Identifier: GO:0006817
Parent terms: is a inorganic anion transport
Child terms with annotated genes: phosphate ion transmembrane transport (6); sodium-dependent phosphate transport (2)
